temperature-gated ion channel activity
Rattus norvegicus, Gene Ontology annotations

Enables the transmembrane transfer of an ion by a channel that opens in response to a temperature stimulus (e.g. exposure to a temperature range different than the optimal temperature for that organism).

Identifier: GO:0097603
Synonyms: temperature gated ion channel activity; temperature-activated ion channel activity; temperature-dependent ion channel activity
Parent terms: is a monoatomic ion channel activity; is a gated channel activity
Child terms with annotated genes: temperature-gated cation channel activity (2)
Aspect: molecular function
Evidence codes: ISO sequence orthology

Genes annotated directly (2):
- Trpv1 (transient receptor potential cation channel, subfamily V, member 1): enables, ISO
- Trpm3 (transient receptor potential cation channel, subfamily M, member 3): enables, ISO

Further genes annotated to more specific terms (2):
Kcnk4, Trpa1
